# chondroitin sulfate biosynthetic process (GO:0030206)

Organism: Mus musculus
Source: miEAA, GO Annotations indirect mature

microRNAs (17):
mmu-miR-466f-3p, mmu-miR-467f, mmu-miR-335-3p, mmu-miR-466m-3p, mmu-miR-297a-5p, mmu-miR-374b-5p, mmu-miR-324-3p, mmu-miR-338-5p, mmu-miR-362-5p, mmu-miR-6380, mmu-miR-9-5p, mmu-miR-590-3p, mmu-miR-741-3p, mmu-miR-466o-3p, mmu-miR-669c-3p, mmu-miR-466q, mmu-miR-340-5p
